CYBB
Homo sapiens, miEAA, miRTarBase mature

microRNAs (25):
hsa-miR-34a-5p, hsa-miR-6892-3p, hsa-miR-6859-3p, hsa-miR-6756-3p, hsa-miR-148b-3p, hsa-miR-6734-3p, hsa-miR-4774-3p, hsa-miR-6887-3p, hsa-miR-6826-3p, hsa-miR-3183, hsa-miR-4640-3p, hsa-miR-7113-3p, hsa-miR-4469, hsa-miR-6867-3p, hsa-miR-4685-3p, hsa-miR-6769b-3p, hsa-miR-4287, hsa-miR-204-5p, hsa-miR-1282, hsa-miR-3127-3p, hsa-miR-106b-5p, hsa-miR-6845-3p, hsa-miR-3152-5p, hsa-miR-6795-3p, hsa-miR-4723-3p
